abnormal mammary gland duct morphology
Mus musculus, Mouse Genome Informatics, Mammalian Phenotype annotations of single-gene genotypes

any structural anomaly of the canals that lead from the lobes of the mammary gland to the tip of the nipple and are responsible for carrying milk toward the nipple in a lactating female

Identifier: MP:0009503
Synonyms: abnormal canalicular duct morphology; abnormal ductus lactiferi morphology; abnormal galactophore morphology; abnormal galactophorus canal morphology; abnormal galactophorus duct morphology; abnormal lactiferous duct morphology
Parent terms: is a abnormal mammary gland epithelium morphology
Child terms with annotated genes: abnormal branching of the mammary ductal tree (43); mammary gland duct hyperplasia (4); abnormal mammary duct terminal end bud morphology (4)

Genes whose perturbation gives this phenotype (19):
- Adam17 (a disintegrin and metallopeptidase domain 17): Adam17<tm1.1Srj>/Adam17<tm1.1Srj> PMID:20603312
- Akt1 (Akt serine/threonine kinase 1): Akt1<tm1.1Mjl>/Akt1<+> PMID:31194862
- Bcl2l11 (BCL2 like 11): Bcl2l11<tm1.1Jad>/Bcl2l11<tm1.1Jad> PMID:14635229
- Becn1 (beclin 1, autophagy related): Becn1<tm1Blev>/Becn1<+> PMID:14638851
- Brca1 (breast cancer 1, early onset): Brca1<tm4Cxd>/Brca1<tm4Cxd> PMID:16943438
- Cav1 (caveolin 1, caveolae protein): Cav1<tm1Mls>/Cav1<tm1Mls> PMID:11739396
- Cebpb (CCAAT/enhancer binding protein beta): Cebpb<tm1Vpo>/Cebpb<tm1Vpo> PMID:9637692; Cebpb<tm1Vpo>/Cebpb<+> PMID:9637692
- Ddr1 (discoidin domain receptor family, member 1): Ddr1<tm1Wfv>/Ddr1<tm1Wfv> PMID:11283268
- Erbb3 (erb-b2 receptor tyrosine kinase 3): Erbb3<tm1.1(ERBB3)Mul>/Erbb3<tm1.1(ERBB3)Mul> PMID:22665265
- Gpat4 (glycerol-3-phosphate acyltransferase 4): Gpat4<Gt(DTM030)Byg>/Gpat4<Gt(DTM030)Byg> PMID:16449762
- Gt(ROSA)26Sor (gene trap ROSA 26, Philippe Soriano): Gt(ROSA)26Sor<tm4(H1/tetO-RNAi:Ezh2)Arte>/Gt(ROSA)26Sor<+> PMID:23712803; Gt(ROSA)26Sor<tm5(H1/tetO-RNAi:Ezh2)Arte>/Gt(ROSA)26Sor<+> PMID:23712803
- Lif (leukemia inhibitory factor): Lif<tm1Stw>/Lif<tm1Stw> PMID:12810593
- Mfge8 (milk fat globule EGF and factor V/VIII domain containing): Mfge8<Gt(KST227)Byg>/Mfge8<Gt(KST227)Byg> PMID:16195353
- Mirc19: Mirc19<tm1.1Kcho>/Mirc19<tm1.1Kcho> PMID:21057503
- Rln1 (relaxin 1): Rln1<tm1Wint>/Rln1<tm1Wint> PMID:9886856
- Robo1 (roundabout guidance receptor 1): Robo1<tm1Matl>/Robo1<tm1Matl> PMID:16439476
- Slc30a2 (solute carrier family 30 (zinc transporter), member 2): Slc30a2<tm1Kgna>/Slc30a2<tm1Kgna> PMID:25851903
- Slit2 (slit guidance ligand 2): Slit2<tm1Matl>/Slit2<tm1Matl> PMID:16439476
- Tgfb1i1 (transforming growth factor beta 1 induced transcript 1): Tgfb1i1<tm1.2Cet>/Tgfb1i1<tm1.2Cet> PMID:27893716

Further genes annotated to more specific terms (43):
Ahr, Areg, B4galt1, Brca2, Cbl, Cdh3, Cebpd, Cited1, Csf1, Cuzd1, Dgat1, Edar, Esr1, Etv4, Fgf10, Foxa1, Frmd3, Gal, Gsn, Hprt1, Hras, Id2, Igfbp7, Itga2, Kdm5b,
Kiss1r, Lep, Med1, Mir31, Mtdh, Ncoa3, Neat1, Net1, Nme1, Olfm1, Pgr, Phb1, Prl, Rb1, Sirt1, Stat5a, Tnfaip3, Ttc9
